Factor: SKI (SKI proto-oncogene)
Organism: Homo sapiens
Source: ChIP-Atlas target genes
Method: ChIP-seq peaks within 1 kb of the transcription start site, averaged over public experiments; at most 1,000 genes are listed

Genes ranked by mean peak score (1000):
FBRS, PRKAB2, CHD1L, COPS8, MTIF2, NHLRC1, STAM2, SKIL, ZNF148, FLOT1, NKD1, PPP6R1, FDXACB1, CFAP68, RNF149, MLLT11, CDC42SE1, COXFA4, IL1RAP, LPCAT3, ADAP1, DHRS3, JMJD1C, CAPS2, LDLRAD4,
EXOC2, CHD9, MRPL38, RAB3GAP1, H4C4, WDFY1, NDFIP2, TMEM222, TRIB1, ALOX5AP, C3orf86P, PLEKHO1, CRLS1, CCDC88A, ZBTB45, RWDD1, CD8A, NOL4L, PLK3, AIFM2, CALR, ARL6IP1, VDAC2, CD38, LDLR,
SLFN12L, KAT6A, SNX7, PLAUR, TXNDC11, BRWD1, GNB2, PLEC, SLC44A1, DTD2, OLFM2, PPP1R16B, ESCO1, HERPUD2, RPS6KA1, SEPTIN9, MTHFD1L, RASSF5, H6PD, PRRC2B, PPP1R13L, POLR1G, TM6SF1, ID1, MFAP4,
GRHL3, SKI, LAPTM5, EVI5, LRRC37A3, NBPF12, PAFAH2, NFKBIA, LRP6, NCOA3, GNL2, EVPLL, NEK6, DENND2D, GZF1, CTTN, CLTC, RBPJ, ZNF652, ZNF341, QPCT, USP42, MDC1, ZNF627, CAPG,
DHRS4, PTK2, NRL, SIRPB2, ILKAP, NBPF11, CPSF4L, SRF, GFOD1, CALM1, BPI, ZNF165, MYL12B, UBL4A, LMO7, SLC45A4, RAN, PPIP5K1, AVIL, TBL1X, NUTF2, CENPT, NOTCH2NLC, MRPL2, KLC4,
SNX30, SERPINE1, USPL1, HMGB1, UBE2B, CDKL3, MOB4, USP22, FBXL13, ARMC10, SLCO4C1, NFIA, RCOR3, DHRS4L2, EP400, SLC20A1, PCK2, ATF3, NOTCH2NLA, GET4, LAMP1, SEMA5B, ETV4, SPATC1L, TRIB3,
PTPRCAP, USP3, STYK1, PACSIN2, S100A2, ZCCHC14, HECTD1, IST1, LARS2, LAMP2, CALM2, NEURL2, CTSA, ZGPAT, ARFRP1, WWC2, RCL1, TGIF1, DRAP1, C11orf68, KAZALD1, CYP4F3, STAT1, BAMBI, TIPE1,
MARCHF5, CPEB3, ATP7A, ANKRD29, REPIN1, PPP3CA, MFNG, SIRT1, XKR7, HPCAL1, HNRNPUL1, MICOS10-NBL1, MICOS10, JDP2, TOR1A, RRP8, MTRNR2L2, ILK, SMIM14, COLGALT2, NR1D1, TMEM50B, GMIP, TAB2, SMAD3,
RFFL, ZNF697, OTUD7B, WNT10B, GATAD2B, GBGT1, UFL1, SMG6, MTF2, KRAS, HEXB, SMAP1, ACOX3, USP47, ADRM1, ESYT1, ACSL3, ZBTB4, POLR2A, RUNX1, DLX4, BMPR2, BHLHE40, MAFG, FAM107B,
IL3RA, S100A8, POLD4, NR2F6, ADGRG5, RNF166, SLC1A4, LARP1, EPB41, TARS1, ZNRF2, STAT3, MARCHF3, TBC1D13, IER3IP1, PRSS57, HIF1A, ZCCHC3, TBPL1, NFAT5, TRAPPC5, MIPOL1, POLE3, C9orf43, ANO6,
ADAR, MTRNR2L8, LST1, DCAF10, MAP3K4, PPP1R3E, STAU2, NR4A1, NOCT, RRAS, TNPO1, ZNF101, TPT1, MYO1F, ZNF664-RFLNA, ZNF664, CCDC92, TES, CCPG1, PIERCE2, PEAK3, P2RY11, DENND5A, BUD13, NDRG2,
BICD1, THRA, MIA2, TLR9, CTIF, TRMT2A, RANBP1, B3GLCT, ICAM4, AIM2, MBD4, LGALS2, IFT122, ZKSCAN2, DYNLT4, BTBD19, SAMD11, ANKS4B, NFE2L2, CYP51A1, VPS37C, CTNNB1, AP5Z1, CAMSAP2, SRCIN1,
TNRC6A, TYROBP, DENND1B, GBA1, UBE2F, SS18, ARHGAP45, LAT, PRKCD, UBN2, CAPN15, TMEM9, TBL1XR1, CHI3L1, ABCG1, NINJ2, KLHL18, KIF9, SLC39A3, FRA10AC1, ST3GAL6, ZC3H6, QSER1, DCAF7, ATP8A1,
PIM3, ELOVL3, PXT1, KCTD20, PPARG, NBPF1, RASSF7, LMNTD2, NDE1, MARF1, ZNF775, SPG21, TUFM, SH2B1, HES1, GABARAPL1, DNAJB2, CCDC88B, BPTF, ANKRD13D, ALCAM, IL1RN, RPL24, TAGLN2, TOE1,
RNASE2, MUTYH, NOTCH2NLB, ATAD2, TGM6, SMAD7, C16orf54, ACVR1, NDRG1, LOC388282, ELF2, JOSD1, ATP2A3, KMT5B, SREBF1, AJUBA, ARAP3, TRIM44, MAML3, RAB37, NBEAL2, MPG, PSMD3, TPM1, KLF10,
NR0B2, HDAC5, ZFAND3, DSTYK, HELZ2, TRIM13, SRSF2, MFSD11, PIGO, LEMD3, XRRA1, SPCS2, ARHGEF18, PXK, SYBU, MYH9, ARIH2, NRP1, METTL21A, CFLAR, POLR2J3, NOTCH2, SPP1, TRPM2, NFKBIE,
H4C12, FBXL20, ASCL2, CREBL2, MCMBP, CCNL1, CYBA, CHD6, MAP1LC3B2, THUMPD3, CHMP4B, ITPK1, OTUD5, GCLM, NAB2, NIBAN2, WDR62, THAP8, OSM, ZNF200, CKAP2, TMBIM6, TSPAN10, NPLOC4, MTX2,
ARHGAP24, TUBA1A, LRRK1, ZNF713, ABCC6, ADK, CDK19, AMD1, P2RX1, LRMDA, WASL, TMBIM1, SNX14, RNF11, PPCDC, PLD3, ERMP1, ARL5A, MAP4K5, ATL1, RFT1, TIPARP, RNFT1, KCNN2, HSP90AB1,
ABHD2, NFX1, KTN1, LRCH1, SPRY2, METTL9, USP30, BOD1L1, JUN, PATZ1, ZNF641, NTMT1, AGO3, PLEK, ADPGK, HDDC2, CSRNP1, GPR132, USP32, STMN3, ATP5MJ, APBB1IP, SPIN1, FASTKD1, DDIT4,
STAT6, RB1, ICAM1, WDTC1, SPNS3, MIF4GD, ARAP1, TSG101, KDM1A, FOXP1, PPP1R11, PET117, KAT14, SEC14L1, GABPA, ATP5PF, PUSL1, ACAP3, LRP12, CARMIL1, SLC22A4, POLG2, NCF1, ADSS2, FAM8A1,
TSPAN32, C11orf21, PTPN13, UCHL3, COMMD6, PRAME, CTDP1, ASB1, RGS19, MILR1, TM9SF3, PIM1, INPP5A, ARSG, SERPINB8, BRPF1, RDX, FAM227B, DTWD1, RASSF2, HNRNPH1, FOXJ3, IL6R, MS4A3, ICAM3,
MED14, MIDEAS, TMX4, DENND6A, CLDN12, TRABD, GALNT2, TMCO6, SMIM8, VDAC1, KANSL3, PSMA1, H2BC13, KRT8, C18orf21, BEST1, OPRL1, ALG10B, HOXA3, PDCD4, BCL6, PDE4D, MNAT1, HNRNPR, WASHC2C,
ME1, KDM5B, S100A9, TTC3, TIGAR, PIGP, CSNK1G2, TRAF3IP3, MED23, BDH1, SAV1, SOCS2, DENND4B, AHNAK, DCLRE1B, AP4B1, RAPGEF1, PHAF1, LONRF3, AIF1, TNRC18, P2RX5, SMURF2, GIT2, ZMIZ1,
NLE1, LDHA, HEATR5A, PEX3, ADAT2, RET, SH2B2, MPC1, COX20, TRIP12, PIKFYVE, FBXO36, ACACA, TEFM, P2RY8, ADAM17, SLX1B, SLX1A, BOLA2B, BOLA2, ZCWPW2, AZI2, PRSS27, LTBR, POLI,
SNX3, KCTD18, TMEM51, DOCK10, ZBTB20, CHIC2, CCR7, SLC30A7, CD1D, SLIT2, RSAD1, AK3, HEATR1, DR1, SLC7A6, PARVG, BCAT1, LIMD2, ODAD1, ANKRD12, SMARCA2, GXYLT1, MYADM, NDUFS7, UAP1,
NUF2, ARHGAP26, RHBDD1, RBMS1, IRS1, RASGRP2, MRPL40, HIRA, TTC6, FOXA1, ACVR2A, CCDC83, RIC8B, ITGB2, ZNF521, SYK, POLDIP3, SLC25A32, DCAF13, MAP3K8, TOP2B, GGT1, FADS2, FADS1, HBS1L,
RASAL2, ERBIN, H2AC13, VOPP1, TCF12, WASHC2A, SLC16A1, DBNDD1, SLC25A28, VIM, FGFR1, CCN2, CENPF, SPATS2, MYC, SOS2, RETN, RBM18, MRRF, CST3, QPRT, G6PC3, KLHL26, MRTFA, NARS1,
LATS1, H2AZ2, ALKBH7, MIER1, PPM1A, NANP, LMO2, GNAI2, ZBTB44, SSBP2, RPL22L1, SRXN1, RAB27B, SLC38A1, ARHGAP4, ORAI3, ARL4A, UBXN10, PLA2G2C, PLEKHM3, LOC100287896, LIPT2, ANKRD40, VDR, SPRED1,
CPXM1, KLHL12, ROCK1, SLC16A6, KIFC3, KLLN, UPF3A, ATAD2B, WDR74, RAD54L2, MCC, SCAF11, BIN2, CFAP20, MAGOH, CHST11, CASP8, LONP2, ITGAL, ABCC11, UBQLN1, GPT2, ASCC2, NFIC, NUP85,
EPB41L5, CAMP, ZNF236, PELI3, ITPRIP, STX7, MYL12A, IKZF1, DGKZ, EPHB2, PREP, DHRS13, SOX12, FRAT1, C11orf24, IFT38, ARF3, MRPS31, EIF2S3, LRP10, EIF4A1, TMEM242, VAV1, URB1, UBE2Q1,
COQ2, BCAP29, PER2, ZNF124, CD1A, H4C11, WASHC4, PNKD, KRI1, B3GNT8, ABCF1, HIVEP2, TLR1, CNOT2, PGBD1, RRP1B, MC1R, HSF2BP, FOXK2, RABGGTA, MEMO1, MAPK12, C20orf203, RIMBP3C, RIMBP3B,
MAPKAPK3, DCAF11, CISH, YAF2, MKLN1, ADRA2C, STXBP5, DCP1B, TRPC4AP, DPY19L4, ZZZ3, RPS15, PPP1R13B, VPS13C, UPP1, PFKFB3, PHIP, FCRL6, IGF2BP3, AHCYL1, ARL8B, PSMG2, CEP76, PAK2, KIAA0232,
GNPTAB, RAB4B, FCHO2, HIVEP1, TDRKH, RNF213, RAPH1, C19orf25, RAC1, ARID1A, SLC45A3, RNF168, HNRNPA1L2, PAFAH1B1, CPSF6, NXT1, PRDX6, BOLA2-SMG1P6, ABLIM1, FAM177A1, SLC26A11, SGSH, KLHDC2, TNFRSF14, KIF22,
FAM168A, WIZ, TBC1D5, PLAGL1, CXCR4, NDST2, WDR25, WARS1, NDUFAF6, CYP4V2, SUSD1, SERPINF1, MYBPH, HCN3, JARID2, TATDN3, NSL1, CRNDE, SLC39A7, RXRB, TMTC4, SERP1, EIF2A, SLC39A13, H3-3A,
STX18, PLP2, UBE2K, NPTXR, LSM14A, UNC13D, AGPS, ZBTB40, DENND1C, SPIN4, UQCC6, RWDD3, GCLC, PTEN, ZNF503, RNF145, EFTUD2, DNAAF19, SMCHD1, STX6, CCNI, EEIG2, ERLEC1, ASB3, CX3CL1,
RHOT1, TLK1, RUBCNL, RPL27, PTPN7, DMTF1, TTC39C, SURF4, ARID2, UBR4, H4C15, H4C14, RFX8, MS4A7, HEXA, AKAP1, ZNF230, CLCN7, PHF19, HIPK1, ATXN10, AP5S1, PDE8A, SYNGR1, NME1-NME2,
NME1, CACUL1, YARS1, S100PBP, RPS14, RNF41, IKZF5, ACADSB, TRIAP1, DRG2, PFN1, CORO1A, ARPC2, NUCB2, NR1D2, NKIRAS1, MPPE1, ABL1, ZBTB2, ETV3, ZER1, TDG, RIMBP3, MCM7, EPM2A,
AP4M1, MTG1, FMNL1, CHGB, CCDC59, GPCPD1, FLVCR1, FAM168B, TRNP1, MAN2C1, EIF1AD, DOK3, BANF1, ZAR1L, RREB1, BRCA2, PLEKHG2, LNPEP, FOXN3, PI16, BLCAP, TTLL4, RPS3A, SPRYD7, CD55,
SRSF11, DUSP2, PSMD14, JRK, SETD2, SARAF, ADGRE2, KBTBD2, TEDC1, SIPA1, TOR1AIP1, POLR3B, DYNC1H1, RRN3, VPS13D, SMARCD2, SEC62, SSH3, NINJ1, E2F3, UBE2L3, GAREM1, BEX1, CBX3, NRSN2,
GPX1, PPARD, NLRP3, CHAC1, PURA, PRELID3A, YWHAH, SIAH1, MICAL1, TEX261, NUP153, ARID3A, HINT3, TOB2, LENG8, ETV6, CARHSP1, PRMT5, FADS3, CCL4L2, CCL4, ADORA2A, ADCY7, TOMM6, GTF2H2C
